Organism: Xenopus laevis
Source: Gene Ontology annotations
Aspect: molecular function
Evidence codes: ISS sequence or structural similarity

Genes annotated directly (1):
- gja1.L: enables, ISS

GO term: gap junction hemi-channel activity
A wide pore channel activity that enables the transport of a solute across a membrane via a gap junction hemi-channel. Two gap junction hemi-channels coupled together form a complete gap junction.
Identifier: GO:0055077
Synonyms: connexon channel activity
Parent terms: is a wide pore channel activity; part of gap junction channel activity
